RNA cap binding (GO:0000339)
Caenorhabditis elegans, WormEnrichr library Coexpression Predicted GO Molecular Function 2018

Set type: genes predicted for the term from their co-expression with genes already linked to it

Genes (67):
psf-2, rpb-3, cec-4, cyn-11, ari-1.4, rfc-2, rpb-6, rpb-10, htz-1, rnp-4, ssup-72, elof-1, zen-4, snr-5, par-2, rnp-3, lin-53, mog-2, ska-1, rpb-11, W09C3.4, tipn-1, rpb-7, snu-13, lsm-5,
gut-2, sut-6, cfim-1, rpb-12, inx-2, cyn-12, cdl-1, pot-1, exo-3, cyn-13, Y48A6B.3, snr-3, air-2, mdt-9, pig-1, apc-11, lsm-4, rpa-2, rsp-6, swan-1, lin-54, rfc-3, rsp-5, his-72, chk-1,
rsp-2, taf-13, bub-3, dpy-30, dscc-1, cyk-4, cyn-10, csn-5, ced-9, taf-6.1, rnp-2, pmlr-1, crn-1, cpf-2, swsn-2.2, mdt-20, frg-1
